Set: T67-Small-Intestine Consensus
Species: Rattus norvegicus
Database: Enrichr library MoTrPAC 2023
Set type: genes responding to endurance training in rat tissues
Resource: https://motrpac-data.org/

Genes (745):
Alpk2, Mpzl1, Pltp, Rufy3, Disp1, Cd28, Slc35e3, Cxcl14, AC130391.3, Rb1cc1, LOC103689940, Hs3st3b1, Ywhah, Mlkl, Cyp2d2, Cipc, Rasl11b, Aadac, Ripor2, Kcng1, Cpa2, AABR07027451.1, Cd48, AC117925.2, Prkd3,
Rftn1, Spart, AABR07005821.1, Per3, Blk, Grap, Btla, Wdr91, Basp1, AABR07051562.1, AABR07034739.1, Cnksr1, Ankrd6, Ube2f, Sesn1, Sphkap, AABR07034718.1, Tent5c, Eif3h, Sfnl1, Matk, AABR07054319.1, Slc25a29, Fcho1, Fyb1,
Efr3b, Ctrl, Bace2, Clspn, Parvg, Tifab, Igsf10, Tdp2, AABR07051716.1, Cfp, Nr1i2, Gpbp1l2, Hcls1, Smad4, AABR07061022.1, Prr15l, Srsf12, Ptpn22, B4galt5, Rcan1, Cndp1, Zfp52, Bcl2, Cdkn2c, Styk1,
Ciart, Tnfrsf26, Agpat3, Lax1, Slc2a8, Kctd5, Akap17b, Hmgcs2, Tnfrsf17, Dysf, Rab15, Snn, Itga8, Dnajb3, Acan, Cdcp2, Osr2, Apbb3, Ca13, Arhgap4, Serpinb9, Fasn, Pla2g7, AABR07018323.1, Cyria,
Gcg, Plb1, Osgep, Cxcr5, LOC100912564, Slc25a44, Notch2, Mxra7, Gimap7, Ly86, Ncr1, Siglecf, AABR07061001.1, Gata5, Serpinf1, Ccdc88b, Tmem54, Slpi, S100a10, Ptges3l, Zfand6, Adh4, Ark2n, AABR07044388.4, Slc16a2,
Sash3, Cpq, Ctrb1, Icam2, Dok2, Mzb1, Tspoap1, Igsf9, Il6r, Mrc2, Gpr18, LOC108348326, Rbm20, Slc41a1, Robo4, Rell2, Slamf6, Sstr3, LOC102553138, Wdr19, Cst7, AABR07065827.1, Atp1b3, Tldc2, Adcy7,
Evi2b, Cdkn2aip, Slc36a4, Msi2, Elovl5, Gip, AABR07072184.3, Ctsh, Arid3a, Anxa13, Serpinb5, Tbc1d21, Ptprcap, Il16, Cndp2, Misp3, Rcbtb2, Fars2, Cd5l, AABR07066748.1, Cercam, Capn13, Anxa8, Pik3r3, AABR07065750.1,
Ppp1r16b, Itprip, Ikzf1, Retn, Prkcb, Slc7a15, Sh2d3c, Slc43a2, AABR07051684.1, Ptprc, RT1-M3-1, Ddo, Fkbp5, Was, Gucy1b1, Efs, Traf3ip3, Trim36, Ppp1cc, Clnk, AABR07051708.1, Ccdc57, Inpp5a, Ets1, Rcor1,
RT1-Db2, Tns4, Avpi1, Anxa6, Cd9, Txndc9, Cdx2, AC129753.1, Wwc1, Rgs19, Abcg3l3, Cab39, Sycn, Dop1b, Lamp3, Klhl36, Ms4a4a, Zfp518a, Fdx2, Macir, Igh-6-ps1, Per2, Gcnt3, AABR07061005.2, Faim2,
Epn2, Arhgap45, Eif4ebp3, Kmo, Btk, Fras1, Fcamr, AABR07051555.1, Sdr42e1, Hck, Ifnar1, AABR07004993.1, C1h16orf54, Lilrb2, Skap1, Cracd, Laptm5, Dap, Rundc3b, Xk, Fcrl1, Dpt, Cyp4f18, Hsh2d, Cebpa,
Slc66a3, AABR07065699.4, Rims2, Kifc3, Fcgr2b, Sirpa, Elmo1, Ms4a7, Ca12, Clec9a, Igsf5, Ykt6, Zfp94l1, Maml2, Gnat3, Itprid1, Cyp4f6, Prex1, Nfam1, Alox5ap, Tesk2, Cd93, Hpgds, Mmp9, Ikzf3,
Rab11fip4, Arhgap33, Nol11, Lrrc47, Slc15a3, Ociad2, Spdef, Gfpt2, Pou2f2, Tmem164, Tlr8, Phlda2, Acap1, Lrch1, Dennd1c, Erlin1, Calm2, Samhd1, Edn3, Kifc2, Rac2, Kif2a, Ptp4a2, Tlr13, C1s,
Gorasp2, Doc2a, AABR07068161.1, AABR07062154.1, AABR07028769.1, AABR07034428.1, Spry1, Ralgapa2, Flt3, Tril, Krt23, Prkch, Rhobtb3, Plxnc1, Tmigd1, AABR07060788.1, AABR07027447.1, Sema3g, Irf4, Cldn23, AABR07065886.1, Coro1a, Bhlha15, Tcim, Cybb,
Gpsm3, Pof1b, Pah, AABR07018244.2, AABR07051532.1, Zdhhc8, AABR07033570.2, Kcnj13, Irag2, Rnf128, Smpd2, Arl5c, Ndufc2, HIST1H4B, AABR07060953.1, Selplg, AY172581.9, Vta1, AABR07061048.1, Rcn1, Hist1h2an, Grin2d, Abcb11, Gpr137, Reg4,
Cel, Mcpt1, Cd22, Sfxn2, AABR07065705.2, Slc24a2, Calhm2, Tbc1d10c, Il21r, Jak3, Fam151a, Tom1l1, AABR07051733.3, Adh6, Muc2, Prnp, Ncf1, Ltbp4, Hyal1, AABR07051731.1, Gdnf, Bcl2l15, Tmem243, P4ha1, Golga1,
Tnfaip3, Fmnl1, Fnta, AC099444.2, Klf15, Tnf, Abcg1, Chst3, Htr7, Slc8b1, Sh2d6, Apoa1, Epb41l4b, Rabl6, Cebpb, Trpm6, Rasal3, Itgal, Arhgap15, H2bc4, Klrb1a, Mab21l4, Kctd14, Itga9, Chdh,
Astn1, Sipa1, Ptgs1, Mal2, Gsdme, Slc17a5, Arrb2, Adat1, Pon3, Itga5, IGHM, Rassf5, Ube2d3, AABR07065789.3, Cmah, Cfap65, AABR07065782.1, Scd2, Vps9d1, Adgre5, Slc51a, Gjb3, Gsap, Tagap, Il1b,
Cd180, Pik3cd, Dolpp1, AABR07035470.1, Cybrd1, Sting1, Apob, Nlgn2, Havcr1, Evi2a, Itgb6, Ttc39a, Cldn15, Slc6a5, Pygm, St6galnac3, Snx10, Sod3, Adh7, Fmo4, Cyth4, Irf5, Ccr6, Hpgd, Cdk7,
Pnpla1, Il18, P2rx1, Sgsm3, Napsa, Tmem70, Flnc, Pik3cg, Parvb, Lrif1, Ift25, Lgals2, RT1-DOa, Cd80, Myo1f, Ppp1r35, Wnt16, Yipf5, Msn, Lsp1, Gsn, Celsr1, Ankrd13c, Nr1d1, Ttc9,
Cytip, Cpm, AY172581.24, AABR07012131.1, Pxk, Cd72, Bcl2a1, Fbxl6, Adgrl3, Klhl6, Evpl, AABR07065895.1, Gcc2, Rad18, Hmgn5, Mmp8, Gzmk, Arhgap9, Spi1, Bcas1, Slc51b, Csf1r, Apbb1ip, Lmf2, Runx3,
Rcsd1, Vps37a, Hspa12a, Fgd3, Runx1, C4b, AABR07065750.2, Pla2g4c, Igsf9b, Itgae, Ankrd44, Htt, Glud1, Cst6, Cxcl11, Atg9b, Pigr, Rbpjl, Gata3, Ppil1, Tnfrsf21, Cd36l1, Mapk13, Il34, Lat,
Nts, AABR07051069.1, Sit1, AABR07051592.2, Rasgrp3, Sla, Phc1, AABR07051652.1, Gsta6, Ifitm3, Misp, Limd2, Jchain, Zbtb32, Ablim3, St6galnac4, Slc22a1, AABR07061044.1, Pde9a, Hic1, Plpp6, Rnf34, C13h1orf116, Wnt4, Lpxn,
Gaa, Fbln5, AABR07065645.2, Usp20, Pllp, Kbtbd11, Vsir, Pygo1, Stk3, Lcp2, AABR07021402.1, Dpep2, Bend7, Lcp1, AABR07034739.2, Mef2c, Tacr1, Fam13b, AABR07054614.1, Gcsam, Xcl1, Tp53inp1, Slc7a3, Hrc, Aldh1l1,
Tnc, Scin, Dcst1, Dpp4, Ripk4, Use1, Fam167a, Lzts1, Il2rg, Ptpn7, Ms4a4c, Rarres1, AABR07065656.7, Camk2b, Rin3, Def6, Sema4d, Ccl7, S1pr2, Tango2, Cd3e, Creb3l3, Mlph, AABR07060872.1, Trim40,
Pbx3, Usp16, Pde6h, Arhgdib, Gimd1, Cyfip2, AABR07060963.2, Rnf145, Cxcl12, Slc30a5, Plch2, Cdadc1, Hk1, Alg11, Cysrt1, Larp1b, Cd5, Zap70, Ggnbp2, Slc30a2, AC110709.2, Ggta1, Ern2, Dusp23, Tm7sf3,
Il10ra, Mmp12, Thbd, Pla2g2d, Ergic2, Cxcr3, Apobr, Slc2a9, Csf2ra, AABR07051678.1, Cd37, Hspa4l, Foxf1, Slc39a8, Ano6, Spn, Gsta1, LOC103692939, Gpr132, Ltb, AABR07065699.3, Mmp14, RT1-DOb, Ido2, Cxcl13,
Nceh1, Itgam, Septin8, AABR07065772.1, AABR07051700.1, Pf4, Hvcn1, Emid1, Nek6, Tnn, Csf2rb, Mdfi, Tmem237, Cd79b, Ap3s1, Nck2, Txndc5, AABR07002700.1, Srgn, Gpr183, Tnfrsf13c, Tmem154, Epb41l3, AABR07051707.1, Degs1,
Igkvl11, Stk4, AABR07013116.1, Pex11a, Pdcd4, Fam124b, Lamc3, Fabp5, Plac8, Ppp1r16a, B4galnt4, Abhd6, Ms4a14, Fundc2b, Slc5a1, Agap2, Plek2, Sqor, Si, Iars2, Oxct1, Crppa, Creb3l4, Gfra3, Abcb4,
Tyrobp, AABR07050399.2, AABR07017902.1, Slc25a28, Dhrs7l1, Itgb2, Cyp4f1, Akna, Pcsk6, Cryba4, Fcrla, Ncf4, Derl3, Inpp5d, Galnt3, Ctrc, Cxcr4, Slc44a4, Tmem117, Runx2, Lrrk2, Il1a, Rps6kc1, Mcc, Tm4sf5,
Arl4d, Atxn10, Gdpd1, Il10rb, Rgs5, Gbe1, Pkp1, Preb, Slc25a24, Pou2af1, Galns, Ccl25, Angptl4, Cnn2, Lgi2, Igkv2-112l2, Tmem158, AABR07051611.1, Cadps2, Stab1
